Extranodal marginal zone B-cell lymphoma
Homo sapiens, Enrichr library DisGeNET

Set type: genes associated with a disease
Resource: https://www.disgenet.org

Genes (13):
LAIR1 LOC102723407 FGF2 BIRC3 VEGFA IGHV3OR16-7 LOC105379528 IGHV3-69-1 CDR2 IGH MALT1 LOC390714 AGTR1
